FRMD4A
Homo sapiens, miEAA, miRTarBase mature

microRNAs (3):
- hsa-miR-218-5p
- hsa-miR-34a-5p
- hsa-miR-423-3p
